# Perlman syndrome

Organism: Saccharomyces cerevisiae S288C
Source: Alliance of Genome Resources disease annotations
Evidence codes: IEA electronic annotation

A syndrome characterized by polyhydramnios with neonatal macrosomia, nephromegaly, distinctive facial appearance, renal dysplasia, nephroblastomatosis, and predisposition to Wilms tumor. It shows similarities to Beckwith-Wiedemann syndrome.

Associated genes (1):
- SSD1 (mRNA-binding translational repressor SSD1): implicated via orthology, IEA based on DIS3L2 (Hsa), Dis3l2 (Dme), Dis3l2 (Mmu)

Identifier: DOID:0060476
Synonyms: DIS3L2-RELATED CONDITION; nephroblastomatosis, fetal ascites, macrosomia and Wilms tumor; nephroblastomatosis - fetal ascites - macrosomia - Wilms tumor; PRLMNS; renal hamartomas, nephroblastomatosis, and fetal gigantism
Parent terms: is a nephroblastoma; is a syndrome; is a Fetal Macrosomia
